eml4alk
Homo sapiens, Harmonizome dataset GeneRIF Biological Term Annotations

Set type: biological term
Association: gene-biological term associations from literature-supported statements describing functions of genes
Measurement: association by literature curation

Genes (10):
- MET (MET proto-oncogene, receptor tyrosine kinase)
- NEWENTRY
- ERBB2 (erb-b2 receptor tyrosine kinase 2)
- EGFR (epidermal growth factor receptor)
- EML4 (EMAP like 4)
- BRAF (B-Raf proto-oncogene, serine/threonine kinase)
- RET (ret proto-oncogene)
- NFKBIA (NFKB inhibitor alpha)
- ALK (ALK receptor tyrosine kinase)
- KRAS (KRas proto-oncogene, GTPase)
